Gene set: MP_VASCULAR_STENOSIS
Species: Mus musculus
Database: MSigDB 2026.2.Mm, Mammalian Phenotype Ontology
Description: abnormal narrowing or constriction of the lumen of one or more blood vessels
Exact source: MP:0005412

Members (58):
Sgcd, Psph, Chst11, Sdc2, Trp53bp2, Setd5, Dll4, Adm, Ptgir, Apoe, Gper1, Brd2, Dnai1, Gata5, Cntrl, 1700067K01Rik, Chtop, Cxcr4, Eln, Pam, Efemp2, Zmynd11, Sap130, Prss12, Nsun2,
Krit1, Cpe, Gata4, Pth1r, Il1rn, Col4a2, Lox, Hoxa13, Dll1, Slc25a20, Actn2, Map2k1, Psen1, Flvcr2, Ccm2, D930028M14Rik, Cfap53, Apln, B9d2, Adamtsl2, Hey2, Adipoq, Zfpm2, Rras, Sgcb,
Rxra, Atp11a, Traf6, Cited2, Cmip, Pcdha9, Xrcc5, Abcc9
